Transcription factor: ZNF197 (zinc finger protein 197)
Species: Homo sapiens
Database: ChEA3 tissue library, lung
Content: genes co-expressed with the factor in samples of this tissue

Co-expressed genes (300):
APPBP2 GPR161 TTC3 ZNF354C DDX6 ZNF462 SMAD5 PBRM1 BMPR1A APC ZBTB37 ZNF776 ARHGAP28 DOP1A PTPRG RUNX1T1 ZMYM4 USP46 SMAD4 ZKSCAN8 ZNF510 GPATCH2L MCC MBD5 ZNF532
SLF2 ZNF84 TSHZ3 PCDHGA9 TCF12 HECTD2 PTBP2 ZNF621 RBFOX2 PDZRN3 WDFY3 SOX5 REV3L TMOD2 MED23 FAT4 SETD2 RIC1 UBR1 MIB1 TNKS TFDP2 B3GALT2 ZNF441 ZNF736
KAT6B KIF1B RP11-382A20.3 ZNF160 CEP97 ARHGEF12 BAZ2B FER LAMA4 SMARCA5 AKAP11 ZNF608 MTX3 PRKG1 PIEZO2 NREP TET1 CEP170 MAN2A1 ZNF451 TSC1 KIAA1614 TRAPPC11 ZMYM2 PLPPR4
SNAI2 NPHP3 ZNF154 BLTP1 ZNF264 MGA EVI5 TMEM200C TAOK1 TUT4 CCDC136 HCFC2 NBPF9 CRYBG3 EIF2AK4 SOX6 ZNF106 FRYL TULP4 SPG11 FMNL3 SCAI SH3PXD2A PHF3 DDR2
LARGE1 TBX5 SNCAIP CUL5 APBA1 LRIG2 TOR1AIP2 DCTN5 ZFTA CHD9 ZSCAN23 BRD10 AGO3 BRWD1 UBE3A ZFYVE16 ZNF436 TRAK2 DENND2A SENP6 CLOCK KALRN DYRK1A DCTN4 PRICKLE2
KIDINS220 UBXN7 TASOR ZFHX4 PRR14L DPY19L3 CLASP2 ZKSCAN1 TP53BP1 MFN1 CTTNBP2 ZCCHC24 SEMA6D TRIP11 DOCK7 TCAF1 ZNF678 PIK3C3 UBN2 RFTN2 FLRT2 ZNF709 ROBO2 UBR2 ZNF248
ZC3H11A GUCY1A2 MAML2 VPS13D FBXL7 SACS NSD1 NBPF10 ZNF426 KIAA1143 DNAJB14 VCAN CSRNP3 VASH2 RBM26 LRRTM2 ZNF91 ZEB2 ZNF528 AFF4 ARHGAP10 PCDHGB3 ACAP2 BIVM-ERCC5 MATR3
RBM5 TOP2B TCF4 PTCH1 FBN1 SHPRH ZFPM2 ZNF224 PEAK1 ANKRD17 FEM1B ROR2 MYCBP2 ZNF623 ATM PIK3R3 LATS1 ARHGAP20 SBF2 RBMS3 PTPRD VPS13B GAB1 STARD9 SSTR2
TET2 KLHL9 PCDHGB7 SLC8A1 PCNX4 ZHX3 SNTB2 UBE4A FAT1 DMXL1 SEPTIN11 KDM5B ZNF529 MDM4 ATP10D ATG2B GNB4 MAP3K4 PFN1P2 ZNF252P DSEL GXYLT2 CDK14 KDM4A ZYG11B
ZKSCAN7 CREB1 ZNF124 FARP1 PRSS35 PCDH18 WASH5P NUDT3 NHLRC2 RBAK ZNF445 ANKRD50 LRCH2 DDHD1 MMP16 ZMAT3 OSBPL8 LIFR DOK6 ASH1L FREM1 SMC5 MED13 ZDHHC17 ZBED6
CH17-472G23.4 PHACTR2 NYNRIN CCDC8 SESN3 PRDM6 ZNF606 STAB2 MACF1 MEX3B DMTF1 NOTCH2 CNTN3 DCHS1 PRDX3P4 TMEM260 PCNX1 DISC1 PTK7 SUGT1 ARID1B PCDHGA6 PDGFRA CEP350 HERC1
S100PBP HOXB4 KIF13A PPIP5K2 GRIK2 DPY19L4 ZHX1 SF3B1 CCDC88A EEA1 ERCC6L2 ZNF708 KLF12 FBXO38 CHD6 RC3H1 ZBTB40 CCDC14 PIKFYVE RUFY2 FREM2 PDE4DIP LRRC17 ROCK1 MAP3K1
